GO term: T cell aggregation
Species: Mus musculus
Database: Gene Ontology annotations
Description: The adhesion of one T cell to one or more other T cells via adhesion molecules.
Identifier: GO:0070489
Synonyms: T lymphocyte aggregation; T-cell aggregation; T-lymphocyte aggregation
Parent terms: is a lymphocyte aggregation
Aspect: biological process
Evidence codes: IEA electronic annotation; ISO sequence orthology; ISS sequence or structural similarity

Genes annotated directly (1):
- Msn (moesin): involved in, ISS; IEA; ISO
